Relations of Homo sapiens DNAJC4 in curated interaction databases, through Pathway Commons

DNAJC4 interacts with AFG3L2 (BioGRID) [PMID 33957083]; APEX1 (BioGRID) [PMID 28986522]; APP (BioGRID) [PMID 21832049]; ATAD3A (BioGRID) [PMID 33957083]; CACTIN (BioGRID) [PMID 33957083]; CEP131 (BioGRID) [PMID 33957083]; CHCHD3 (BioGRID) [PMID 33957083]; CLPB (BioGRID) [PMID 33957083]; COA7 (BioGRID) [PMID 33957083]; COX15 (BioGRID) [PMID 33957083]; COX4I1 (BioGRID) [PMID 33957083]; COX5A (BioGRID) [PMID 33957083]; DAP3 (BioGRID) [PMID 33957083]; DLAT (BioGRID) [PMID 33957083]; DLD (BioGRID) [PMID 33957083]; DLST (BioGRID) [PMID 33957083]; ECH1 (BioGRID) [PMID 33957083]; EGFR (IntAct/BioGRID) [PMID 20029029, 31980649]; EXOSC8 (BioGRID) [PMID 33957083]; FAM9B (IntAct/BioGRID) [PMID 25416956]; GOPC (BioGRID) [PMID 33957083]; GRB2 (BioGRID) [PMID 33957083]; GRPEL1 (BioGRID) [PMID 33957083]; HAX1 (BioGRID) [PMID 33957083]; HSPA9 (BioGRID) [PMID 33957083].
DNAJC4 interacts with HTT (IntAct) [PMID 17500595, 32814053]; IARS2 (BioGRID) [PMID 33957083]; IMMT (BioGRID) [PMID 33957083]; LACTB (BioGRID) [PMID 33957083]; LRPPRC (BioGRID) [PMID 33957083]; MAT2B (BioGRID) [PMID 33957083]; MCCC2 (BioGRID) [PMID 33957083]; MRPS18B (BioGRID) [PMID 33957083]; MRPS22 (BioGRID) [PMID 33957083]; MRPS23 (BioGRID) [PMID 33957083]; MRPS26 (BioGRID) [PMID 33957083]; MRPS27 (BioGRID) [PMID 33957083]; MRPS31 (BioGRID) [PMID 33957083]; MRPS35 (BioGRID) [PMID 33957083]; MRPS5 (BioGRID) [PMID 33957083]; MRPS7 (BioGRID) [PMID 33957083]; MRPS9 (BioGRID) [PMID 33957083]; MTPN (BioGRID) [PMID 33957083]; MTX2 (BioGRID) [PMID 33957083]; NDUFA5 (BioGRID) [PMID 33957083]; NDUFS1 (BioGRID) [PMID 33957083]; NDUFV1 (BioGRID) [PMID 33957083]; NDUFV3 (BioGRID) [PMID 33957083]; OCIAD1 (BioGRID) [PMID 33957083]; PDIA3 (BioGRID) [PMID 33957083].
DNAJC4 interacts with PGAM2 (BioGRID) [PMID 33961781]; PTCD3 (BioGRID) [PMID 33957083]; PYCR2 (BioGRID) [PMID 33957083]; SEC24C (BioGRID) [PMID 33957083]; SHMT2 (BioGRID) [PMID 33957083]; SLC30A9 (BioGRID) [PMID 33957083]; TXNL1 (BioGRID) [PMID 33957083]; WFS1 (IntAct) [PMID 32814053].